Organism: Mus musculus (genes given as human orthologs)
Source: Harmonizome dataset MPO Gene-Phenotype Associations
Set type: phenotype
Association: gene-phenotype associations from phenotyping studies of knockout mice
Measurement: association by various assays depending on phenotype

Genes (183):
AARS1, ACD, ACER1, ACP2, AHR, AIFM1, ALX4, APOE, AQP2, ARHGAP1, ASS1, ATF4, B4GALT1, BARX2, BCAT2, BCL2A1, BMAL1, BRCA1, BTD, C8orf44-SGK3, CASK, CBS, CD109, CDK5RAP2, CDSN,
CLCN1, CLDN1, CLPS, CNR2, COL17A1, COL19A1, COL1A1, COQ9, CRH, CST6, CTC1, CTNNB1, CTSE, CTSV, CUX1, DEGS1, DGAT1, DIAPH1, DSC1, DSG3, DSG4, DST, E2F2, EBP, EDA,
EDAR, EDARADD, EFEMP1, EGFR, ELOVL3, ERCC2, FGF5, FHIT, FOXE1, FOXN1, FOXP3, FOXQ1, FRAS1, FREM2, GATA3, GLI2, GRHL1, HELLS, HMGA2, HOXB8, HOXC13, HR, HTRA2, IDS, IDUA,
IKBKG, INHBA, IRF2, ITGB2, ITGB6, ITPKB, ITPR3, JAK1, KIT, KL, KRT17, KRT27, KRT71, KRT76, KSR1, LBR, LDLR, LEF1, LIPI, LMNA, LPIN1, LRIG1, LRP6, LRRK2, LYST,
MAP1B, MCM2, MECP2, MMP14, MPZL3, MSX2, MTHFR, MYO6, NAGS, NDUFS4, NEK1, NFKBIZ, NGF, NSDHL, NSUN2, OAT, ORAI1, OTC, PDX1, PKP3, PLCD1, PLD4, POLG, PORCN, PPP1R13L,
PRKN, PRSS8, PTCH1, PTCH2, PTPN6, PTS, RAG2, RASSF9, RECQL4, RELB, RGN, RORA, RUNX3, RXRA, SCARF1, SCD, SCG5, SFN, SHARPIN, SHH, SLC27A4, SLC30A4, SLITRK5, SOAT1, SOX18,
SOX21, SP6, SPINK1, SPTA1, SPTBN1, ST14, STAT5B, SUFU, TAL1, TBK1, TERC, THRA, TICRR, TIMM23, TMEM79, TMPRSS6, TNF, TOM1L2, TP53, TP63, TPP2, TRAF6, TRPS1, TRPV3, TTC7A,
TWIST2, VCP, VDR, ZDHHC13, ZDHHC21, ZEB1, ZFP36, ZMPSTE24

Gene list: abnormal hair growth
absence or reduced amount of hair or abnormal onset of hair growth cycle or development, or abnormal hair pattern (Mammalian Phenotype Ontology, MP_0002073)
Link: http://www.informatics.jax.org/searches/Phat.cgi?id=MP:0002073
